peroxiredoxin activity
Candida dubliniensis CD36, Gene Ontology annotations

Catalysis of the reaction: [protein]-dithol + ROOH = [protein]-disulfide + H2O + ROH.

Identifier: GO:0051920
Synonyms: PRDX activity; Prx activity
Parent terms: is a peroxidase activity
Child terms with annotated genes: thioredoxin-dependent peroxiredoxin activity (6)
Aspect: molecular function
Evidence codes: IEA electronic annotation

Genes annotated directly (2):
- CD36_86140 (peroxiredoxin): enables, IEA
- PRX1 (thioredoxin peroxidase): enables, IEA

Further genes annotated to more specific terms (5):
- DOT5 (thioredoxin peroxidase)
- CD36_60860 (peroxiredoxin)
- AHP2 (Ahp2p)
- TRP99 (Trp99p)
- CD36_86310 (peroxiredoxin)
